# PMC4147934-1755-8794-7-50-S3.xlsx-gene-set table-P53 TP53

Organism: Homo sapiens
Source: Enrichr library Rummagene transcription factors
Set type: gene sets mined from supplementary tables of open-access papers
Resource: https://rummagene.com/

Genes (14):
AFF3, AGR2, CACNG4, CAPN8, CYBRD1, DACH1, DNALI1, NPY1R, PXMP4, SCGB3A1, STC2, TFF1, TFF3, TRIM58

Study: PMC4147934
